Organism: Caenorhabditis elegans
Source: Alliance of Genome Resources disease annotations
Evidence codes: IEA electronic annotation

Associated genes (1):
- hrpu-1 (B30.2/SPRY domain-containing protein): implicated via orthology, IEA based on HNRNPU (Hsa), Hnrnpu (Mmu)

Disease: developmental and epileptic encephalopathy 54
A developmental and epileptic encephalopathy characterized by delayed psychomotor development, early-onset refractory seizures, and severe intellectual disability that has material basis in heterozygous mutation in the HNRNPU gene on chromosome 1q44.
Identifier: DOID:0080418
Synonyms: DEE54; early infantile epileptic encephalopathy 54; EIEE54
Parent terms: is a early infantile epileptic encephalopathy; is a autosomal dominant disease; is a developmental and epileptic encephalopathy
